Curated Gene Ontology annotations of one organism
Evidence codes: ISS sequence or structural similarity

mitochondrial inner membrane (cellular component, GO:0005743)
- MT-CYB (Cytochrome b): located in, ISS

Organism: Beatragus hunteri
